Organism: Homo sapiens
Source: DSigDB
Evidence: PubChem bioassay activity

Targets (17):
- ALDH1A1 (aldehyde dehydrogenase 1 family member A1): Potency 2.8184 uM
- CBX1 (chromobox 1): Potency 11.2202 uM
- CYP1A2 (cytochrome P450 family 1 subfamily A member 2)
- CYP2C19 (cytochrome P450 family 2 subfamily C member 19): Potency 10.0 uM
- CYP2C9 (cytochrome P450 family 2 subfamily C member 9): Potency 0.1 uM
- CYP3A4 (cytochrome P450 family 3 subfamily A member 4): Potency 3.9811 uM
- EHMT2 (euchromatic histone lysine methyltransferase 2): Potency 28.1838 uM
- GLS (glutaminase): Potency 4.4668 uM
- GMNN (geminin DNA replication inhibitor): Potency 3.1623 uM
- HIF1A (hypoxia inducible factor 1 subunit alpha): Potency 0.631 uM
- KCNH2 (potassium voltage-gated channel subfamily H member 2): Potency 11.2202 uM
- MPHOSPH8 (M-phase phosphoprotein 8): Potency 11.2202 uM
- RGS4 (regulator of G protein signaling 4): Potency 10.6213 uM
- TDP1 (tyrosyl-DNA phosphodiesterase 1): Potency 0.5623 uM; Potency 0.7079 uM; Potency 4.1095 uM; Potency 5.8048 uM
- THPO (thrombopoietin): Potency 10.0 uM
- TSHR (thyroid stimulating hormone receptor): Potency 3.1623 uM
- VDR (vitamin D receptor): Potency 35.4813 uM

Compound: Tyrphostin AG 879
